mucopolysaccharidosis VI
Mus musculus, Alliance of Genome Resources disease annotations

A mucopolysaccharidosis characterized by a deficiency of the lysosomal enzyme N-acetylgalactosamine 4-sulfatase.

Identifier: DOID:12800
Synonyms: ARSB deficiencies; ARSB deficiency; arylsulfatase B deficiencies; Arylsulfatase B Deficiency; deficiency of N-acetylgalactosamine-4-sulfatase; Maroteaux Lamy Syndrome
Parent terms: is a mucopolysaccharidosis
Evidence codes: IEA electronic annotation; TAS traceable author statement

Associated genes (4):
- Tnfsf11 (tumor necrosis factor (ligand) superfamily, member 11): marker via orthology, IEA based on Tnfsf11 (Rno)
- Arsb (arylsulfatase B): implicated, TAS (Arsb<tm1Cptr>) PMID:8710849; TAS (Arsb<tm1Cptr>) PMID:12904606; TAS (Arsb<m1J>) | implicated via orthology, IEA based on ARSB (Hsa), Arsb (Rno)
- Adamts5 (ADAM metallopeptidase with thrombospondin type 1 motif 5): marker via orthology, IEA based on Adamts5 (Rno)
- Tnf (tumor necrosis factor): marker via orthology, IEA based on Tnf (Rno)
